GO term: pronephric nephron tubule development
Species: Xenopus tropicalis
Database: Gene Ontology annotations
Description: The process whose specific outcome is the progression of a pronephric nephron tubule over time, from its formation to the mature structure. The pronephric nephron tubule is an epithelial tube that is part of the pronephric nephron and connects the filtration unit (glomerulus or glomus) of the pronephros to the pronephric duct.
Identifier: GO:0039020
Parent terms: is a nephron tubule development; part of pronephric nephron development
Child terms with annotated genes: pronephric proximal tubule development (1); pronephric distal tubule development (1); pronephric nephron tubule epithelial cell differentiation (1); pronephric nephron tubule morphogenesis (1)
Aspect: biological process
Evidence codes: IMP mutant phenotype

Genes annotated directly (1):
- mecr (mitochondrial trans-2-enoyl-CoA reductase): acts upstream of or within, IMP PMID:18472403

Further genes annotated to more specific terms (2):
- osr1 (odd-skipped related transcription factor 1)
- irx1 (iroquois homeobox 1)
